Hist1h1e (H1.4 linker histone, cluster member)
Mus musculus, RegNetwork

Targets (6):
Cbx1, Cbx3, Cbx5, Lmna, Msx1, Nasp
